Organism: Homo sapiens
Source: Harmonizome dataset COSMIC Cell Line Gene CNV Profiles
Set type: cell line
Association: gene-cell line associations by copy number variation of gene across cell lines
Measurement: copy number variation by microarray

Low copy number (2):
- LCE1E (late cornified envelope 1E)
- ADAM6 (ADAM metallopeptidase domain 6 (pseudogene))

Gene set: HS-445
disease: lymphoma; Hodgkins disease (Cell Line Ontology, CLO_0003962)
